Rab GTPase binding
Homo sapiens, miEAA, miRPathDB GO Molecular function mature

microRNAs (4):
- hsa-miR-6765-5p
- hsa-miR-423-5p
- hsa-miR-4278
- hsa-miR-1263
